Set: gemin4
Organism: Homo sapiens
Source: Harmonizome dataset GeneRIF Biological Term Annotations
Set type: biological term
Association: gene-biological term associations from literature-supported statements describing functions of genes
Measurement: association by literature curation
gem (nuclear organelle) associated protein 4. The product of this gene is part of a large complex localized to the cytoplasm, nucleoli, and to discrete nuclear bodies called Gemini bodies (gems). The complex functions in spliceosomal snRNP assembly in the cytoplasm, and regenerates spliceosomes required for pre-mRNA splicing in the nucleus. The encoded protein directly interacts with a DEAD box protein and several spliceosome core proteins. Alternatively spliced transcript variants have been described, but their biological validity has not been determined. [provided by RefSeq, Jul 2008] (NCBI Entrez Gene Database, 50628)

Genes (2):
DDX20, GEMIN4
